microRNA: hsa-miR-195
Species: Homo sapiens
Database: miRecords validated targets

Validated targets (3):
- CCND1 (cyclin D1): PMID 18701644, 19441017
- CDK6 (cyclin dependent kinase 6): PMID 19441017
- E2F3 (E2F transcription factor 3): PMID 19441017
